Disease: Adams-Oliver syndrome 1
Species: Homo sapiens
Database: DisGeNET, all sources
UMLS: C4551482
Class: Disease or Syndrome

Score 0.3 or more (6):
DOCK6, ARHGAP31, NOTCH1, EOGT, DLL4, RBPJ

Score below 0.1, mostly text-mined (11):
- SMAD3 (SMAD family member 3)
- ARHGAP31 (Rho GTPase activating protein 31)
- ACTB (actin beta)
- CDC42 (cell division cycle 42)
- EGF (epidermal growth factor)
- HES1 (hes family bHLH transcription factor 1)
- RAC1 (Rac family small GTPase 1)
- TGFBR1 (transforming growth factor beta receptor 1)
- TGFBR2 (transforming growth factor beta receptor 2)
- VEGFA (vascular endothelial growth factor A)
- ALX4 (ALX homeobox 4)
